Relations of Saccharomyces cerevisiae ORM2 in curated interaction databases, through Pathway Commons

ORM2 interacts with CBR1 (IntAct/BioGRID) [PMID 18467557]; ENO2 (BioGRID) [PMID 22940862]; GOT1 (IntAct) [PMID 28183979]; NDC1 (IntAct/BioGRID) [PMID 18467557]; NPR1 (BioGRID) [PMID 23363605]; ORM1 (IntAct/BioGRID) [PMID 20182505, 23363605]; PTK2 (BioGRID) [PMID 16319894]; SSA1 (BioGRID) [PMID 22940862]; SSA2 (BioGRID) [PMID 22940862]; SSH1 (IntAct/BioGRID) [PMID 18467557]; TPK1 (BioGRID) [PMID 16319894]; WBP1 (IntAct/BioGRID) [PMID 18467557, 22615397].
ORM2 is in a complex with ORM1 (IntAct) [PMID 14681455, 20182505, 23737533].